Organism: Homo sapiens
Source: Enrichr library Rummagene signatures
Set type: gene sets mined from supplementary tables of open-access papers
Resource: https://rummagene.com/

Labelled up (37):
- BMI1 (BMI1 proto-oncogene, polycomb ring finger)
- CCZ1 (CCZ1 vacuolar protein trafficking and biogenesis associated)
- CCZ1B (CCZ1B vacuolar protein trafficking and biogenesis associated)
- CDV3 (CDV3 homolog)
- COMMD10 (COMM domain containing 10)
- COMMD3-BMI1 (COMMD3-BMI1 readthrough)
- COMMD8 (COMM domain containing 8)
- DDX55 (DEAD-box helicase 55)
- DENR (density regulated re-initiation and release factor)
- DNAJC10 (DnaJ heat shock protein family (Hsp40) member C10)
- EFNB2 (ephrin B2)
- GDI2 (GDP dissociation inhibitor 2)
- GGH (gamma-glutamyl hydrolase)
- HAT1 (histone acetyltransferase 1)
- HNRNPK (heterogeneous nuclear ribonucleoprotein K)
- KPNA3 (karyopherin subunit alpha 3)
- MOB4 (MOB family member 4, phocein)
- MORF4L1 (mortality factor 4 like 1)
- MYNN (myoneurin)
- NBN (nibrin)
- NUDT21 (nudix hydrolase 21)
- NUP54 (nucleoporin 54)
- PHF20L1 (PHD finger protein 20 like 1)
- POGLUT1 (protein O-glucosyltransferase 1)
- PRNP (prion protein (Kanno blood group))
- PRPF40A (pre-mRNA processing factor 40A)
- PSMD12 (proteasome 26S subunit, non-ATPase 12)
- RMI1 (RecQ mediated genome instability 1)
- RRM2 (ribonucleotide reductase regulatory subunit M2)
- RRM2B (ribonucleotide reductase regulatory TP53 inducible subunit M2B)
- SLF2 (SMC5/6 complex localization factor 2)
- SRP72 (signal recognition particle 72)
- STAG1 (STAG1 cohesin complex component)
- THUMPD1 (THUMP domain 1 NAT10 acetyltransferase adaptor)
- TOMM70 (translocase of outer mitochondrial membrane 70)
- TSNAX (translin associated factor X)
- ZMPSTE24 (zinc metallopeptidase STE24)

Gene set: PMC3806867-pone.0077232.s004.xlsx-VENNTURE Gene List UP-9
Study: PMC3806867
